visceral mesoderm-endoderm interaction involved in midgut development (GO:0007495)
Homo sapiens, miEAA, GO Annotations indirect mature

microRNAs (35):
- hsa-miR-181a-5p
- hsa-miR-181b-5p
- hsa-miR-181c-5p
- hsa-miR-181d-5p
- hsa-miR-190a-3p
- hsa-miR-20a-3p
- hsa-miR-2276-5p
- hsa-miR-3177-5p
- hsa-miR-3183
- hsa-miR-329-3p
- hsa-miR-362-3p
- hsa-miR-3924
- hsa-miR-3941
- hsa-miR-410-3p
- hsa-miR-4262
- hsa-miR-4643
- hsa-miR-466
- hsa-miR-4686
- hsa-miR-4723-3p
- hsa-miR-4789-3p
- hsa-miR-493-5p
- hsa-miR-5011-5p
- hsa-miR-5195-5p
- hsa-miR-5580-3p
- hsa-miR-603
- hsa-miR-642a-5p
- hsa-miR-6516-3p
- hsa-miR-6728-3p
- hsa-miR-6729-3p
- hsa-miR-6769b-3p
- hsa-miR-6817-3p
- hsa-miR-6873-3p
- hsa-miR-6892-3p
- hsa-miR-7110-3p
- hsa-miR-8485
